Organism: Homo sapiens
Source: Harmonizome dataset Sanger Dependency Map Cancer Cell Line Proteomics
Set type: cell line
Association: gene-cell line associations by differential expression of genes across cell lines
Measurement: protein expression by mass spectrometry

Higher abundance (98):
ACSL1 ACSL3 ACY1 AMDHD2 ANXA5 APOE ATOX1 ATP1B3 ATP6V0A1 ATP6V1A ATP6V1B2 ATP6V1C1 ATP6V1E1 ATP6V1G1 ATP6V1H B3GAT3 CCDC51 CDH26 CDK2 CERS1 CLCN7 CNOT11 CTSA CTSD CTSL
DHX38 EPHX1 FASTKD5 FBXL20 FUCA2 GALNT2 GATAD1 GBA1 GDF15 GHRH GLMP GSTO1 H2AC3P HEXA IGSF8 ITPKB ITPRIP KGD4 KRT2 LOC105378547 MGME1 MME MSRB2 MTIF3 MYH10
MYO5A NCSTN NDUFAF3 NDUFB10 NDUFS3 NDUFS8 NEU1 PI4K2A PLGRKT POP1 PPP1R12BP1 PTGR3 PYGB QDPR RAB27A RAB32 RAB38 RAB5B RAB7A RAP2B RNF185 SCAMP3 SCARB1 SCIN SH3PXD2B
SIRPA SLC7A1 SNX9 SOAT1 STX3 STX6 STX7 STXBP1 SUMF1 SUMF2 THEM4 TIMM17A TIMM50 TMEM192 TMEM230 TOM1 TTYH3 TUBB4A TYRP1 WDR11 YME1L1 ZC3H13 ZFYVE16

Lower abundance (98):
- ABCC3 (ATP binding cassette subfamily C member 3)
- ACBD6 (acyl-CoA binding domain containing 6)
- AGL (amylo-alpha-1,6-glucosidase and 4-alpha-glucanotransferase)
- AGTPBP1 (ATP/GTP binding carboxypeptidase 1)
- ANAPC5 (anaphase promoting complex subunit 5)
- ANAPC7 (anaphase promoting complex subunit 7)
- ANKH (ANKH inorganic pyrophosphate transport regulator)
- ARHGEF7 (Rho guanine nucleotide exchange factor 7)
- ARL2BP (ARF like GTPase 2 binding protein)
- ATAD5 (ATPase family AAA domain containing 5)
- BORCS6 (BLOC-1 related complex subunit 6)
- C5orf15 (chromosome 5 open reading frame 15)
- CASP2 (caspase 2)
- CASZ1 (castor zinc finger 1)
- CCAR2 (cell cycle and apoptosis regulator 2)
- CCNB1 (cyclin B1)
- CD40 (CD40 molecule)
- CD99 (CD99 molecule (Xg blood group))
- CDC23 (cell division cycle 23)
- CDK5RAP3 (CDK5 regulatory subunit associated protein 3)
- CEL (carboxyl ester lipase)
- CEP131 (centrosomal protein 131)
- CFAP20 (cilia and flagella associated protein 20)
- CLDN12 (claudin 12)
- COL2A1 (collagen type II alpha 1 chain)
- CPT1A (carnitine palmitoyltransferase 1A)
- DBR1 (debranching RNA lariats 1)
- DPH5 (diphthamide biosynthesis 5)
- DYNC2H1 (dynein cytoplasmic 2 heavy chain 1)
- EIF2B1 (eukaryotic translation initiation factor 2B subunit alpha)
- EIF2B5 (eukaryotic translation initiation factor 2B subunit epsilon)
- EIF4E2 (eukaryotic translation initiation factor 4E family member 2)
- EPPK1 (epiplakin 1)
- EXOC1 (exocyst complex component 1)
- FBLN1 (fibulin 1)
- FGFRL1 (fibroblast growth factor receptor like 1)
- FKBP5 (FKBP prolyl isomerase 5)
- FOXP1 (forkhead box P1)
- FUT8 (fucosyltransferase 8)
- GAB1 (GRB2 associated binding protein 1)
- GMFG (glia maturation factor gamma)
- GTF2F1 (general transcription factor IIF subunit 1)
- HAUS5 (HAUS augmin like complex subunit 5)
- HNRNPAB (heterogeneous nuclear ribonucleoprotein A/B)
- HSBP1 (heat shock factor binding protein 1)
- HSPA1L (heat shock protein family A (Hsp70) member 1 like)
- IRAK2 (interleukin 1 receptor associated kinase 2)
- KBTBD2 (kelch repeat and BTB domain containing 2)
- KDM5B (lysine demethylase 5B)
- KIFC1 (kinesin family member C1)
- KIR2DS3 (killer cell immunoglobulin like receptor, two Ig domains and short cytoplasmic tail 3)
- KRT4 (keratin 4)
- KRT85 (keratin 85)
- LAMB3 (laminin subunit beta 3)
- LINC00919 (long independently transcribed non-coding RNA 919)
- LOC105369345
- LRRC37A5P (leucine rich repeat containing 37 member A5, pseudogene)
- MED11 (mediator complex subunit 11)
- METAP2 (methionyl aminopeptidase 2)
- MUC5B (mucin 5B, oligomeric mucus/gel-forming)
- NHSL3 (NHS like 3)
- OSBPL11 (oxysterol binding protein like 11)
- PCYOX1L (prenylcysteine oxidase 1 like)
- PHACTR4 (phosphatase and actin regulator 4)
- PLSCR3 (phospholipid scramblase 3)
- PPIL3 (peptidylprolyl isomerase like 3)
- PPME1 (protein phosphatase methylesterase 1)
- PPP2R5C (protein phosphatase 2 regulatory subunit B'gamma)
- PRMT3 (protein arginine methyltransferase 3)
- PRR11 (proline rich 11)
- RAB12 (RAB12, member RAS oncogene family)
- RAB1C (RAB1C, member RAS oncogene family (pseudogene))
- RAB35 (RAB35, member RAS oncogene family)
- RALGAPB (Ral GTPase activating protein non-catalytic subunit beta)
- RNF181 (ring finger protein 181)
- RNF213 (ring finger protein 213)
- SARDH (sarcosine dehydrogenase)
- SCAF11 (SR-related CTD associated factor 11)
- SCCPDH (saccharopine dehydrogenase (putative))
- SETD3 (SET domain containing 3, actin N3(tau)-histidine methyltransferase)
- SH3BP1 (SH3 domain binding protein 1)
- SHOC2 (SHOC2 leucine rich repeat scaffold protein)
- SIGMAR1 (sigma receptor chaperone 1)
- SIX4 (SIX homeobox 4)
- SLC29A1 (solute carrier family 29 member 1 (Augustine blood group))
- SMAD4 (SMAD family member 4)
- TGS1 (trimethylguanosine synthase 1)
- TMEM59 (transmembrane protein 59)
- TRAPPC4 (trafficking protein particle complex subunit 4)
- TRPT1 (tRNA phosphotransferase 1)
- UBXN6 (UBX domain protein 6)
- UFL1 (UFM1 specific ligase 1)
- UPF3B (UPF3B regulator of nonsense mediated mRNA decay)
- USP1 (ubiquitin specific peptidase 1)
- VPS51 (VPS51 subunit of GARP complex)
- VWA8 (von Willebrand factor A domain containing 8)
- WDR89 (WD repeat domain 89)
- ZNF830 (zinc finger protein 830)

Gene list: MZ7-mel
Link: https://cellmodelpassports.sanger.ac.uk/passports/SIDM00516
